FOXO-mediated transcription
Rattus norvegicus, Reactome, Enrichment Map gene sets

Identifier: 10185047
Note: members projected from human orthologs

Genes (22):
Ywhab, Sfn, Akt1, Akt3, Crebbp, Ywhag, Ywhaq, Foxo1, Kat2b, Akt2, Ep300, Sirt1, Foxo6, Foxg1, Foxo3, Smad4, Ywhaz, Foxo4, Smad2, Atxn3, Sirt3, Smad3
